Organism: Homo sapiens
Source: Harmonizome dataset Allen Brain Atlas Adult Human Brain Tissue Gene Expression Profiles
Set type: tissue
Association: gene-tissue associations by differential expression of gene across tissues
Measurement: gene expression by microarray

High expression (1644):
MYF6, PRDM6, OR2AT4, CTSE, CLDN14, ZFP41, MAP1S, CASKIN1, CASP16P, DKFZP434F142, MGC27345, GALR2, PRKACG, GAS8-AS1, CCDC177, SPEF1, LY6G5C, USP41P, GP9, KRTAP12-4, RGPD8, HAR1A, PIK3R6, ICAM4, ZFPM1,
FFAR1, OR2AG2, TAL1, SP7, CYP2W1, LINC00608, TMEM191B, ADARB2-AS1, C1QL4, FATE1, KRABD4, ZBTB12, MON1B, MIR205HG, IRF5, SLC22A11, LINC01278, OR6X1, TRIM29, TMEM175, GPR12, SMARCA2, HOXB-AS3, AMN, ZNF775,
RHBDD3, LOC100286895, ZNF829, MMP11, NKX1-2, CDX1, PAXIP1-AS2, DENND4B, AQP2, FGF3, BSND, GJB3, BRD3OS, FAM110D, OR11H12, H3C2, ZNF362, PCDHGA7, MYOD1, LINC00304, TMEM239, EVX1, BEST4, MYO15B, C11orf21,
PRICKLE4, CNR2, SLC34A3, KLK9, ABCG8, SCGB2A2, HELZ2, C20orf141, GLIS1, SNX20, URAD, MIB2, ZNF155, KRTAP2-4, PRF1, SPRR2E, ZNF341, LOC400099, EXOC3L1, CDC50B, EXOC3L2, CD300LB, ASB16, ADGRG2, PPBPP1,
UBE2DNL, CRYGA, COL6A6, DPEP3, UPK3A, BHLHE23, RFNG, DUSP8P1, MAP1LC3C, HOXC5, UTF1, RIPPLY1, SLC2A9, APOA1, LTA, CHRDL2, IVL, LINC01548, FAM187B, LORICRIN, HOXB9, LOC494141, LOC648987, OCA2, FAM47C,
TM9SF4, ANO2, APEX2, PCGF2, OR10H5, TAAR5, FAM174C, RWDD2A, PERM1, MUC2, FBXO48, LMO7DN, PAGE1, CCDC70, KRTAP9-4, NYX, LBX2, KCNJ4, LOC100129852, PRY2, NCKAP5L, COX6B2, AVPR2, EBPL, SOBP,
GALR3, EOLA1-DT, SLAMF9, LDHAL6A, RAPSN, WASH7P, SOWAHD, LINC02913, C9orf163, CDRT4, SMIM22, TMEM134, LINC00957, LOC100131582, B3GNT4, HDGFL1, KCNQ4, KLHDC7A, KIF12, HBG1, LINC02897, OR2W3, CTBP1-DT, SPMIP5, HCN3,
EDDM3A, KRTAP12-3, STYXL2, UCN2, C21orf58, ZDHHC8, NAALADL2, ADAMTSL5, ZNF805, ANKRD65, ACP3, TTLL2, LRRC61, ZNF157, TNNI1, LOC100132249, CCDC85B, OR4F3, MED28, SMR3A, LOC389199, ZBTB7C-AS2, GZMM, F9, CLDN22,
CDC14C, TGIF2LY, INHBE, FGFBP1, CSF3R, ZNF570, SPAM1, ADM2, LOC646999, DLX4, MAFG-AS1, IPMK, TBKBP1, HSDL2-AS1, ALKAL1, SMTNL1, ESR1, SH3BP2, ZNF213, PHETA2, CHST13, SLC25A2, KRTAP4-12, NME3, ACBD4,
OR5V1, PRR25, FCRL2, HMGCS2, PCDHB1, TOX3, FLJ13224, SPATA31E1, TNXB, PAX5, PTGER2, CIMAP1C, PRRX2, FLT4, CTF1, GPR150, HMX3, SPMIP9, LCE3E, PROKR1, SEMA4B, OR52N2, TTC24, RAD51, KBTBD13,
HSPB2, MEFV, SSTR3, PRR13P3, HMHB1, OR2M7, CEACAM21, TBXT, KLHL33, TEX44, LOC100128364, KIF20A, KRTAP2-1, IGKV1D-8, CABP5, ACTBL2, PRR5, LINC01002, SLC18A1, ZNF718, ERCC2, ZNF580, KRTAP5-10, ALKBH1, FSTL3,
C1orf210, AQP8, FRMD1, ACTG1P4, CATSPER4, KRT3, ALDOA, HCG4B, IFITM5, CD1B, MUC12, TUBB8, BEX4, GPR156, ZSWIM8, CRACR2B, H4C16, ENHO, S1PR2, KRTAP22-1, ZNF195, OTX1, TMEM207, EVA1B, AGBL2,
SCGB3A2, GUCA2A, B3GNT6, ADAMTSL4-AS1, KRTAP9-2, ZBTB49, AQP7P1, DUXA, CDK3, CCT8L2, CLCA1, SLC1A5, SCRT2, TMEFF1, TMEM278, ASIC3, RAB42, AMIGO3, IL17A, MCCD1, RPS23, DCT, KLHL29, RNLS, KLHL14,
GDF11, PRB4, TRIM64EP, NMBR, CYP11B1, FBXL14, SHANK2-AS3, LRIT2, CASP8, IGSF9, EN1, KRTAP5-7, TNP2, PAX4, PRB3, LCE3A, KRTAP19-1, C11orf42, SHROOM1, AGXT, DHH, OR10H2, DKK4, TPSG1, BAGE3,
FOXE1, SOX21, SPATA31J1, LTBP4, MARF1, LCE1A, LOC388692, PABPC1L2A, C2CD4A, AIRE, TMEM82, BIN1, VARS1, DPEP1, KLK14, PHGR1, TMEM72, CLRN2, TONSL, DMWD, PAX8, KRTAP10-8, ZNF766, RTBDN, ALOX15B,
H3C7, GBP6, CD3D, FAM219A, PADI6, LCE1E, ASB10, ULBP1, SPINK7, SLC17A9, C11ORF48, FUT6, PP14571, HBBP1, HNF1A, CD6, OR52R1, GPBAR1, LYPD3, LINC01061, GKN1, NRROS, KCNK7, SLC27A1, STK32B,
TAAR8, GPRASP2, LENEP, IZUMO1R, KIZ, MOCOS, CDSN, SCGB1A1, DEFB124, FKBP6, MAPT-AS1, ZNF746, TRPV6, ASCL5, FUT3, KDELR3, MMP7, KMT2D, CD7, BPIFB2, GNAZ, ASB16-AS1, PRR34, JAK3, FERD3L,
TATDN2, LIME1, CIMIP5, ASPM, ENDOG, ACSM2A, IKZF1, CRYBB3, LCE2D, TCN1, GIPR, AANAT, AJAP1, NME4, DEFB118, LPIN3, CITED4, PITX2, GPR119, MBD3L3, KRTAP9-8, ALPP, COA4, FBXL19, ALPG,
HBG2, SMCR5, NAT8B, IYD, IFI35, TMEM277P, NDUFS5P2, OR11A1, LGALS3BP, LOC284412, PPT1, MOS, OCLM, PWAR5, FITM1, BTBD18, FLJ38379, CPTP, LOC391334, CNOT9, CFAP65, VPREB3, NTN3, H4C4, ABCA11P,
KRTAP5-6, PLK4, SPDYC, H3C4, TCL6, COX8C, RARRES2, SCGB1C1, NPFFR1, VPS9D1, TTTY3B, ZNF383, XCR1, SLC5A2, KLRC4, KRABD5, THBD, HORMAD1, PAX9, ZNF264, LOC113230, FXYD2, H1-1, LINC03042, SLC52A3,
KRT6C, CT47A11, KRTAP5-9, KISS1R, XPNPEP2, TPO, SPATA18, PLAAT2, GYPC, F2RL1, ZBTB26, ACP4, NDUFB1, TNFRSF8, LOC100132977, OR7E91P, SPRY4, CIROZ, F7, KAAG1, FLJ36848, MRPL11, EEF1A1P32, TFR2, ABI3,
FOXC2, HMGA2, MBOAT7, NPY4R, LOC442517, NOC4L, UBOX5, SAA1, OR5A1, HMCN1, CCL24, RANBP17, POLE2, ZC4H2, FNDC11, CNGA1, TMEM252, CIMAP2, ATAD3C, GNRH2, G0S2, CIMIP7, NLRP4, SCARA3, TEAD3,
SPSB4, AMBN, POLR1A, IRX1, SLC35G5, HNF1A-AS1, DPT, IFNL2, LPAR5, LINC00315, LOC100418883, UPK2, CCT6A2P, SHISA3, GH2, DUSP15, LOC100130856, MUC4, GPR152, KRT15, EPHA10, DMRTA1, HS3ST3A1, C6orf15, UGT2A1,
SLC6A3, RBM45, SCARF2, C22orf15, ZNF579, TFF1, OR2H1, LHB, OR2A1, LINC00921, POM121L12, OR10C1, UBE2Q2P1, BUD13, ADA2, OR7C2, AURKB, TBC1D27P, NHERF2, CMKLR2, LOC643438, HGC6.3, PTGIR, OR2B11, PF4,
ZNF860, PPID, CELA2B, NPW, LOC286359, NMRAL1, LOC339059, CR2, TMPRSS12, LOC100287852, KRTAP1-3, SSU72P1, PF4V1, PI3, PLEKHG7, GATA3, PCDHB19P, GPR15LG, ZNF414, VSIG1, KRT81, ITIH1, SH2D3A, GPR176, VMAC,
IGFL3, ADGRG5, ZNF530, OR4D2, SPEM1, TNFRSF13C, LOC728470, DUOXA1, CIMAP1A, MIXL1, OR6T1, LCE1D, SLC30A9, SPRR2C, GTPBP3, LOC401242, PLCH1, LPA, PLSCR3, CEACAM19, P2RY8, GPR25, KLHDC7B, NLRC5, TM6SF2,
IL17REL, SCML4, CALHM3, NKX2-3, ZFP69, DEFB132, FOXN4, ZNF799, HMGB1P16, PRSS58, LYSET, WDR37, ZNF771, FAM90A27P, SNAI1, PEAR1, SRSF2, TEX56P, CHRNB2, SLC5A12, ANO7, CCIN, KRTAP10-9, FCRL5, RASGRP4,
ENTPD2, VSIR, ERAS, CELSR3, MYBL2, CYP2B6, CTRB1, ZNF787, TMEM151B, GDNF, PYY, KIAA1958, ASIC1, ZNG1F, SPINDOC, APOL5, COL6A3, OR4C15, GFI1B, KRTAP6-1, VSX1, NRL, NFIL3, H4C9, NDOR1,
NEU2, PRM2, TARM1, PSORS1C2, UMOD, OR10W1, TREX1, GALR1, GJD3, OR3A1, HLA-DQB2, CCL21, GRIN2D, ADAM7, KRTAP2-3, GPX5, VSIG10L, PTGFRN, ASB15, CPA4, LOC644794, PRSS50, TUT1, POLM, ELOF1,
CASZ1, RCOR2, CNFN, BAALC-AS2, LILRP2, OR10G8, LYPD2, KRTAP10-12, MGC24103, SLC27A5, LOC644762, IFNL3, C2, RNF222, ARID1B, PRR13, PTMS, ZNF808, GDF5, MTMR9LP, KRTAP4-1, LHX9, SLAMF1, CLDN19, H1-7,
FCER1G, ATOX1, PHF12, ACAD10, TSPAN10, ANKRD33, LINC00626, GGNBP1, PLA2G4F, UNC13D, SLC7A3, HAPLN2, TOP1MT, TEDAR, FBRSL1, MDFI, WDTC1, IFNA1, CLPS, CLIC6, LGALS4, ANKRD20A7P, CRABP1, ZDHHC24, AGMO,
LOC400590, LOC100289290, ARHGAP45, RBPJL, CHCHD2P6, AQP11, HMX2, BAGE4, ZFR2, SBK2, USP24, PYY2, LINC01588, ELOA3P, FGFR4, WT1-AS, IL22RA2, PDE6G, TNFSF14, CSNK1A1L, LOC439951, PRSS8, PRRT4, GDF2, SETSIP,
LCE6A, CT55, LINC00663, HCAR3, NDUFB4, TMEM33, CALML5, TPTEP1, CXCR3, FOXB2, CD37, LOC100268168, LOC401480, SLC5A10, HTR1B, LPIN2, SLC37A2, ZNF733P, DEFB4A, MLPH, H3C10, PMEL, GCM1, DBF4B, NTPCR,
NFU1, C1QC, ZNF648, ZNF483, RNASE13, SMCR8, HAS1, PGAM1P5, SPI1, TSPO, ASIC4, TBATA, DARS2, FGF8, NKX6-1, SLC22A17, LINC00687, OR2A2, WDR93, OTOP2, PNOC, SLC67A1-AS, TMEM114, ATP5PDP3, DNAJB7,
GORAB, RLN3, RDH16, POLR1HASP, LOC100294391, PRDM7, TNK2, RNF113B, NIPAL1, AIDA, NOL6, ZNF280B, NPAP1, SLC25A47, AQP10, KPLCE, HCRT, SPATA2L, PRR23A, CCL22, CSPG4, LDLRAD2, TERT, NUTM2F, OR2T33,
P2RY12, KRTAP3-2, WFDC10B, SEMG2, CABP4, VESTAR, FDXACB1, CACNG4, EEF1AKMT3, CCDC71L, ASF1B, AQP5, LOC100131785, SIGIRR, SOX15, CCNF, SERHL2, MYOZ3, SLC2A4RG, GMIP, RAB2B, PLA2G12B, TMEM37, GFRA1, MLNR,
ATMIN, ZNF665, MIER2, BEX3, WFDC12, TAF1A, ZBTB8OSP1, AVPR1A, SBF1P1, PLLP, KDELR1, MARCO, RP1L1, H3C12, SLC25A28, TLR1, GPR34, HOXD11, PHF7, INHBC, BCORL1, THSD7A, SH2D2A, C20orf144, MTA2,
TPRX1, UQCRHP2, DKKL1, SPCS2, OR6W1P, FBRS, LOC440173, ZNF879, ASTN2, SERPINF2, ATXN1L, KRTAP4-5, GABRR3, MROH6, MIOX, IGFLR1, PTGDR, DTNBP1, TSHB, FKBPL, IFT52, EBF3, SCGB3A1, TACR2, EFCAB12,
LHX8, KRTAP13-4, LGALS7, GPR32, HSF2BP, IL9R, SDCBP2, ZNF853, SP100, C16orf54, PITHD1, ZDHHC19, CKM, LIN28A, CEBPA, LCE1C, IL2RB, ZNF263, NATD1, MUSK, PLAC4, USP17L25, LMOD2, GFRAL, AGER,
RND2, MYRF-AS1, GALP, SOX8, PARP10, LOC390760, MAS1L, LINC00574, JADE3, LOC392352, OR8U9, PIK3CB, LTB4R, NAPSA, RSPH6A, PIF1, SLC23A3, SLC37A4, LOC729458, CYP3A43, LYZL1, NTMT2, TTTY13, LOC554207, SDHD,
CD83, ZNF846, BORA, SOX3, ZNRF4, ZACN, PRAF2, OR52B6, TRIM10, NPB, OR13C2, ZNF85, NCF4, LHFPL5, TMEM40, USP29, KLK12, HCRTR1, LYZL6, WNK4, NAGLU, PLA2G4E, BHLHA15, OR2M3, TMEM179,
ZNF649, NAGS, KRTAP23-1, MAFA, GABRG2, BTF3, PTPN22, KLK3, EBI3, MLLT1, CXCL17, SCP2D1-AS1, SET, TRABD, BARX1, ZNF43, FLJ43681, NTN1, CTRB2, VWC2L, SLC22A23, PIGF, RPL23A, PPY2P, WDR81,
UMAD1, RAET1K, PLIN4, QRFP, NPAS3, CDR1, BCORP1, GATA6, ALOX15, EGFL6, INSL4, IGF2-AS, NLRC3, GCH1, LINC00602, LINC00852, SOFU1, ASMTL, SLC26A11, MPIG6B, OR6M1, KRTAP10-6, CCR1, SOS2, CDH24,
GFRA4, SHH, TCP1P3, PTGES2-DT, RPP38-DT, SLC16A8, NPSA, MISP, KISS1, CPA5, RIPPLY3, CAPNS2, CXCR1, LRRC41, ADAM33, NPC1L1, TPT1P13, TPT1P8, ARPC3P3, HMCN2, OR4D10, GPX4, ZNHIT2, BMF, TBC1D28,
PLA2G10, CCDC120, TAS2R50, PRPH, LOC442113, CDC42EP2, MMP28, CLDND2, VPS4B, LOC284912, HHLA2, FAM222A-AS1, AJUBA, HAAO, XIAP, RNU12-2P, LOC100128416, G3BP2, APCDD1L, KRTAP11-1, NFAM1, HSFY1, MAGEA12, NKX2-5, CARHSP1,
DYTN, TLX1, HLA-DRB5, SLC9A2, RNF44, SELENOM, TRIM40, WBP11P1, LSR, GLI4, POU3F3, CEACAM20, LRCH4, OLIG3, RNGTT, OR8G2P, OR52W1, ASB4, GPSM3, SBK1, GAPDHS, FAM163A, ZNF569, H2AC1, C1DP3,
BSCL2, OR5L2, WNK3, NEU3, FAM215A, ATE1, HYKK, CYP1B1-AS1, C14orf119, BEST2, TMPRSS6, OR2T5, ALDH5A1, MED12L, OR2M2, KRTAP19-8, APOA4, RTN3, F2RL3, SPDYA, DEFB104A, CFAP107, ZNF613, KLHL6, SH3TC1,
POLE4, CAMP, SETP10, RNF126, WFDC10A, GJA10, KLRC2, CYP4F8, AXDND1, OSTCP1, PRR18, TMEM31, ANAPC13, SPATA31G1, MYH14, PAIP1, ZNF548, ADAMTS14, ATP8B3, LTBP2, SCTR, RPL17P50, VAV2, OR5C1, GPHA2,
RAMP2, MAD2L1BP, DCST2, FOXI3, SRD5A2, CALB2, DCDC2B, CACNA1F, PEX3, LMNTD2, PTF1A, NKX2-6, FPR1, WDR83OS, C6orf132, SCAF1, LINC00319, TRIM63, ASS1, TFF2, ALK, HTR6, FOXA3, ZNF565, MED29,
GIP, LGALS14, KIRREL1, MSI1, OTUD7A, AKR1B10P1, PLEK, AMZ2P1, FAM117B, TPH1, SLC5A5, TRIM23, NACA4P, ARSD, MAB21L3, RTCB, ZMIZ1, LPAR2, PPP1R16B, SYDE1, CCDC178, TRIM6, PTPRCAP, CFAP90, CACNA1B,
TMPRSS15, SYTL5, ACCSL, LOC646517, FBN3, TLR5, MARVELD3, TBCEL, PRG3, KRT78, LCE3B, RGS13, KLHL26, SERPINB9P1, ARSL, H4C6, KRTAP3-1, B3GALNT1, LOC389033, SUGT1P1, OTOF, FZD9, GSC2, PTCRA, ZNF624,
GPR174, CCL16, TRHR, GZMB, RNF180, H2AC16, OR2Z1, SBNO2, FIBCD1, ZNF99, RTL4, DUS3L, WNT5B, MALSU1, POMC, TXLNGY, CCNQ, RPL37, TEX13B, CALCA, SUPT20HL1, DEFB115, PKP1, TCAF2, ADCY7,
ZNF529, IBA57, LOC441228, FAM201A, CXADRP3, IGDCC4, IL21R, MIP, CYP7A1, EVC, FCN1, STARD7, NPPC, OR2W5, TLE6, IL31, FOLR2, KLF1, YDJC, ZNF485, ANKRD40CL, LRRC8D, DYNC2I2, FGD2, CCL14,
FLJ45482, ZMYND15, ASTE1, ESRP2, TREML1, LTC4S, ARSF, TGFBR3, KLRC1, TMEM215, LINC01114, CIMIP2C, TTLL3, ZKSCAN2, TAS2R39, HAP1, ZNF223, COL9A1, OR8H2, LOC727916, MMRN2, NFATC4, GATA1, GDI2, APCS,
KCND1, TBX5, TRIOBP, PITX3, VMO1, ZNF791, ADAMTSL4, B4GALNT2, POLR2J2, SLC22A12, NKX6-3, EIF5AL1, CLCN1, ADRA2B, LOC728100, FNTA, EIF1P3, TRGV5, IRX3, GGT3P, PATL2, OR9Q1, ACTR8, FBXO24, GRP,
CLEC12A, CEACAM4, CGB2, PRLHR, STAT5B, FFAR2, EDA, H6PD, SLC16A14, OR9A2, LOC284926, LRRC30, FOXD3, LRRC8E, SPRR2G, TFAMP1, CD274, FKBP9P1, OR10G2, ADRA2C, CCDC97, TMEM74B, SPRR4, PLPP4, OXLD1,
MUL1, MAGEA10, SH2B2, ZNF550, TRAPPC3, KLHDC10, PRLH, MCRIP2, RETNLB, TYROBP, IL27, NICOL1, ZNF431, S100A5, GPR37, FMO5, MRPL46, RPP25L, CYP4B1, OR8J1, DISC1, OR6V1, MRPL57, LHX3, POTED,
ZNF205, IMPG1, GOLGA8J, CDK5R2, ALPI, MYH7, PROP1, C3AR1, WBP2, SIGMAR1, CCL15, P2RY4, TMEM95, NEUROG1, CDH1, ZNF227, VPREB1, CHMP4C, ARHGAP27P1, RBM3, UPF2, MYCN, SUN3, LGALS7B, ZKSCAN3,
NIBAN2, RPS29, PDGFA, AMZ1, CX3CR1, SUSD1, METTL2A, DCHS1, GCFC2, LOC401913, VCY, RDH14, LINGO4, OR2M1P, IL4I1, HRC, RLIM, CD300C, LOC155060, TAS2R1, KCNA5, RHBDL1, PHLDA1, CCR10, C9orf50,
DUSP9, GPR146, H4C2, ZNF572, C19orf25, ZDHHC11, OR6C74, LY9, BORCS8, SPCS1, TIGD1, CREB3L1, ZFHX3, TLNRD1, RAVER1, LOC401131, LRFN5, HOXD8, VWA5B2, ANKRD55, NDUFS5P7, CD79A, FGD1, OR10V1, NOPCHAP1,
SIGLEC7, NXF3, RBPJP6, CHST5, RARA, SCN7A, GML, ZNF486, WDR38, H4C11, GPR157, LOC729088, TPT1, PRSS42P, FHIT, LOC613038, OR11H4, HLA-DRB1, GGT1, HLA-F-AS1, PCDHA13, ZNF215, MUC3A, TBX21, ADSS1,
DNAJC22, TFDP3, TAFA5, DNAH17, MUC3B, TNMD, PTTG1, SIGLEC6, RPE, PGAP4, TYMS, FAR2P1, TEKT3, CD300LD-AS1, MRPS26, HAND1, H2BC3, CAPG, OR1J4, USP54, BCDIN3D, TMEM18, ZNF675, TAS2R60, GCSH,
ZNF730, ZNF146, LOC100132356, LINC02249, BASP1, LPAL2, STX11, LOC100128816, MRGPRD, ZNF793, EXOSC4, FCER2, ALG9, GLMP, TXLNG, KIR2DL4, SFT2D3, SLC6A18, GPR142, MMP25, MAP2K7, SFTPB, FCGR1BP, FAM3D, ACSM5,
PICALM, LMF1, APOD, ISOC1, SHPK, TSPAN32, BPGM, SPNS2, MC3R, HAPLN3, CDC16, CSH1, PRCC, C11orf16, HLA-DOB, MIR99AHG, AGAP2-AS1, LCE1F, LOC90246, PAK4, PRDX6, FAM157A, GAST, SLC34A2, FGF23,
PRDM13, TMEM135, PATE3, ST8SIA2, TDP1, TYW3, RTN4RL2, RUSC1-AS1, LILRB4, FAM3B, ABCA10, LRRC26, FBLN2, SPIN2B, S100A3, PCDH15, TTLL8, ATP6V0A4, SYNE3, CYP1A2, TCEAL7, SLC10A1, ADGRL3, TRO, LOC440792,
SSTR5, OR1E2, WTIP, UCP3, RPE65, LOC100129455, ZNF239, NRTN, PLB1, LOC124685, OPN4, PLBD2, ZNF252P, TTTY14, ADGRD2, TZMP1, PIGC, LTB4R2, LOC730101

Gene list: cuneiform nucleus, right
